Disease: osteopetrosis
Species: Rattus norvegicus
Database: Rat Genome Database disease ontology annotations
Description: An osteosclerosis that has material basis in lack of bone resorption which results in abnormally hard and brittle bones.
Identifier: DOID:13533
Synonyms: Albers Schoenberg disease; Albers Schonberg Disease; Albers Schönberg disease; Congenital Osteopetrosis; marble bone; Marble Bone Disease
Parent terms: is a osteosclerosis
Child terms with annotated genes: Worth syndrome (1); ectodermal dysplasia and immunodeficiency 1 (1); autosomal dominant osteopetrosis 1 (2); autosomal dominant osteopetrosis 2 (1); autosomal recessive osteopetrosis 5 (1); autosomal recessive osteopetrosis 8 (1); autosomal recessive osteopetrosis 3 (1); autosomal recessive osteopetrosis 1 (3); autosomal recessive osteopetrosis 2 (1); autosomal recessive osteopetrosis 4 (2); autosomal recessive osteopetrosis 6 (1); autosomal recessive osteopetrosis 7 (1); COLOBOMA, OSTEOPETROSIS, MICROPHTHALMIA, MACROCEPHALY, ALBINISM, AND DEAFNESS (1); Autosomal Recessive Osteopetrosis 9 (1); Autosomal Dominant Osteopetrosis 3 (1)
Evidence codes: IAGP association of genotype and phenotype; IEP expression pattern; ISO sequence orthology; ISS sequence or structural similarity

Genes annotated directly (23):
- Ca2 (carbonic anhydrase 2): susceptibility, ISO PMID:1301935
- Cd36 (CD36 molecule): ISO from ClinVar PMID:25741868
- Cebpa (CCAAT/enhancer binding protein alpha): ISO PMID:23580622
- Clcn7 (Cl-/H+ antiporter 7): ISO from CTD; ISO PMID:11207362; ISO from ClinVar PMID:11741829
- Csf1 (colony stimulating factor 1): IAGP PMID:12379742; ISS from MouseDO
- Csf1<tl>: IAGP PMID:12379742
- Ctsk (cathepsin K): ISO PMID:10469835
- Fermt3 (FERM domain containing kindlin 3): ISO from CTD PMID:18278053
- Fos (Fos proto-oncogene, AP-1 transcription factor subunit): ISO from ClinVar PMID:25741868
- Fosl1 (FOS like 1, AP-1 transcription factor subunit): ISO PMID:10655067
- Ghr (growth hormone receptor): IEP PMID:14632687
- Jun (Jun proto-oncogene, AP-1 transcription factor subunit): ISO PMID:15314684
- Lrp5 (LDL receptor related protein 5): ISO from ClinVar PMID:11741193
- Lrrk1 (leucine-rich repeat kinase 1): ISS from MouseDO
- Maneal (mannosidase, endo-alpha-like): ISO from ClinVar
- Mitf (melanocyte inducing transcription factor): ISS from MouseDO
- Nup160 (nucleoporin 160): ISO from ClinVar PMID:25741868
- Prelp (proline and arginine rich end leucine rich repeat protein): ISO from ClinVar PMID:25741868
- Scn2a (sodium voltage-gated channel alpha subunit 2): ISO from ClinVar PMID:25741868
- Snx10 (sorting nexin 10): ISO from ClinVar PMID:25590979
- Tcirg1 (T-cell immune regulator 1, ATPase H+ transporting V0 subunit A3): ISO from ClinVar PMID:10888887
- Tnfsf11 (TNF superfamily member 11): ISO from CTD PMID:17632511
- Wfs1 (wolframin ER transmembrane glycoprotein): ISO from ClinVar PMID:11244483

Further genes annotated to more specific terms (8):
- Ccdc154 (coiled-coil domain containing 154)
- Clcnkb (chloride voltage-gated channel Kb)
- Ikbkg (inhibitor of nuclear factor kappa B kinase regulatory subunit gamma)
- Ostm1 (osteoclastogenesis associated transmembrane protein 1)
- Plekhm1 (pleckstrin homology and RUN domain containing M1)
- Slc4a2 (solute carrier family 4 member 2)
- Ssu72 (SSU72 homolog, RNA polymerase II CTD phosphatase)
- Tnfrsf11a (TNF receptor superfamily member 11A)
